Organism: Drosophila melanogaster
Source: Gene Ontology annotations
Aspect: biological process
Evidence codes: IBA biological aspect of ancestor

Genes annotated directly (1):
- CG8209 (uncharacterized protein): involved in, IBA

GO term: negative regulation of protein K48-linked deubiquitination
Any process that stops, prevents or reduces the frequency, rate or extent of protein K48-linked deubiquitination.
Identifier: GO:1903094
Synonyms: down regulation of protein K48-linked deubiquitination; down-regulation of protein K48-linked deubiquitination; downregulation of protein K48-linked deubiquitination
Parent terms: is a negative regulation of protein deubiquitination; is a regulation of protein K48-linked deubiquitination
Regulates: negatively regulates protein K48-linked deubiquitination
